# negative regulation of vascular endothelial cell proliferation

Organism: Sus scrofa
Source: Gene Ontology annotations
Aspect: biological process
Evidence codes: IEA electronic annotation

Any process that stops, prevents or reduces the frequency, rate or extent of vascular endothelial cell proliferation.

Genes annotated directly (2):
- CCL2 (chemokine (C-C motif) ligand 2): involved in, IEA
- FLT1 (fms related receptor tyrosine kinase 1): involved in, IEA

Identifier: GO:1905563
Synonyms: down regulation of vascular endothelial cell proliferation; down-regulation of vascular endothelial cell proliferation; downregulation of vascular endothelial cell proliferation
Parent terms: is a negative regulation of endothelial cell proliferation; is a regulation of vascular endothelial cell proliferation
Regulates: negatively regulates vascular endothelial cell proliferation
